Organism: Homo sapiens
Source: Enrichr library CCLE Proteomics 2020
Set type: proteins with high abundance in a cell line or tissue by mass spectrometry
Resource: https://portals.broadinstitute.org/ccle

Genes (847):
RAB9B, LYST, NPEPL1, HDHD3, RPS27A, C6orf89, CRIP2, MAN2B1, BHLHE40, CDH16, MNT, MPIG6B, TMEM179B, TIMP2, IMMP2L, SLC25A31, PJA1, NDUFA7, AEBP1, C1orf53, CDKN1A, SNCA, CTHRC1, COX6B1, DNASE2,
TMEM106A, STUB1, CLDN7, IGFBP5, INIP, CREB3L2, SLC37A3, SHANK3, PHLDB1, LPL, TPP1, CPOX, THBS4, TRIM37, TUSC1, MAGEC1, HDHD5, NCS1, LEF1, SERF1A, ECM1, HOXB13, OTX2, ZNF697, BBC3,
EFCAB5, TRIP6, MEGF10, WIPF3, OXSM, APOH, PRRC2B, POLH, SLC26A6, MREG, CTSO, ZSCAN21, TIMM50, DDT, SIRT3, ETFDH, LAMA4, TBCEL, NIT2, PLEKHA4, CARD6, ARSI, SLC11A2, CNOT4, TSPAN10,
FKBP14, AASDH, NHSL1, CD63, OSTM1, ARPIN, CLEC2B, TMED4, ASB9, CHST10, WWTR1, ANKMY2, RBMS3, LSAMP, P2RX7, DNAJB14, CRELD1, USP6NL, PHPT1, HMCN1, CERS4, TYR, RNF41, AMDHD2, CLCN3,
LAMTOR1, PTGR2, SLC12A9, DPM3, TDRP, NPC1L1, S100A13, PYGO2, HAGH, ADGRB1, MRPS11, ST3GAL5, DBNL, PITPNA, VAPB, SPRED2, hCG 1988162, KIAA0753, DEMA1, SSBP1, KCNQ5, NOS3, PCGF2, PCDH18, ANKRD20A1,
TRIM32, ZDHHC8, BIRC7, MAIP1, TIMM22, NIBAN3, SNPH, SGCB, CYCS, ATPAF2, CNPY3, ARL8A, RNF150, CHMP5, WDR35, SCARB2, PHLPP1, HNF1A, TUBB1, ANKRD50, MBLAC1, SPPL2B, LNP, FKBP10, CHMP4C,
ZBTB44, TMEM164, RPP25, AMACR, SELENOK, SPR, SLC23A2, ATP6V1G1, B9D2, RGS20, NDUFC2, PTPRS, CBARP, ATOX1, ZNF579, ENTR1, LZTS1, ENDOD1, CDKN2B, ATP6V1H, ARID5A, CCDC154, EFEMP2, CHPT1, ALG13,
TMEM192, PLEKHB1, SRPX, MRPL40, ESD, COX17, RNF185, PXN, PIP4P2, STON1, GDF15, RNF130, TMEM177, TTC28, PPT2, SEMA3B, GLMP, LRP1B, OTUD7B, SMIM1, SLC27A1, ZSCAN26, UBAP2L, SLC44A1, MAVS,
PLEKHF2, MRPL9, MAP3K11, PGM5, RUFY3, CNPY2, AAMDC, APOE, S100A3, UPP1, ZNF703, TOR1AIP1, SLAIN1, INPP4B, CAPS, COMMD3, SERPINE2, WDR81, C4BPA, LMNA, LRMDA, NRP2, POLR1C, TCEAL5, LPIN3,
CD200, FOXK1, S100A1, FILIP1, PIF1, FIS1, MIMS2, GM2A, METTL9, SOS2, SELENON, CST3, ZNF503, CNRIP1, RAC1, ZNF335, TTYH2, PDGFA, C9orf85, WASHC2A, PCNP, RNF168, MAGEA10, SLC18B1, BLOC1S1,
ZNF841, CDON, MRPL33, DUSP6, PSEN1, MMRN2, PPM1F, MFSD8, URM1, SCO2, PCMT1, NDUFB1, ZFYVE1, MRPL14, WDR91, PHC2, MVB12B, VAT1, TBX3, TSPAN14, NDRG2, RPL12, CDH19, ZNF362, CDKN1C,
PLIN2, DLGAP4, ZNF688, PGPEP1, SLC49A4, CGREF1, GAS1, ZNF316, ALAD, PLXNB1, ATP6V1D, MAGEB4, DNPH1, DTD1, PMEL, IFT56, MTHFD2L, CRYL1, CA5B, SUMF2, ARMCX3, BET1L, DSTYK, SCMH1, RNF13,
HAPLN3, CTSZ, ZNF654, ITGA9, PAGE5, FKBP9, TIMM10B, SLC25A5, SLC27A3, SLC25A11, GLB1, ADAMTS4, NSUN3, OTUD7A, ENAH, DNAJB9, FAM135A, AZI2, MAP3K9, NUDT9, PHLDA1, MAP4, RHBDD3, CYREN, GRHPR,
ARHGDIA, COMMD9, TRPV2, VCPKMT, MTAP, MRPL35, ANGPTL4, KLF12, MRPS23, TMEM268, MRPS12, VGF, ABHD17A, MRPL49, CBLB, ANKS6, ARFIP1, SLC38A7, NDUFA12, MAP9, PIR, PRMT7, AR, RAB38, ATP6V0A1,
SLC25A22, SDCBP, ALDOA, B4GALT6, MIF, GYPA, CBR1, RAMAC, NAA80, MAD2L1BP, CD22, TM2D1, HABP4, SMS, SERPINA3, GAS7, DDI2, GIPC1, PSEN2, ASAH1, ZNF776, MRPL30, CASKIN1, HOXB7, GNG2,
BNIP3L, SYNGR1, MPG, EGFL7, TRIML2, VPS37C, BSN, FAM171B, MAML3, MRPS16, SNX12, PCDHB5, TIGAR, PTGIS, UNC13B, ARFGAP1, AZGP1, DUSP23, ACY1, KRT17, UFD1, GPRASP2, ANKS1B, GBA1, TIMMDC1,
PAH, ATRAID, ERBB3, CTSA, SEZ6L, VMA22, EHBP1, VNN1, G3BP2, TMEM9B, IRF9, RAB7A, LGALS3BP, PRAME, MRPL19, CHCHD1, LAMA1, KCTD20, GALNS, GDPGP1, SIRT5, STX7, MGRN1, ERP44, NT5DC3,
CTSB, MIMS1, OVCA2, MRPS28, ATP6V1F, DUSP19, ACSS1, NDUFC1, C11orf96, CBR3, IP6K1, CNTNAP3, ZNF749, TIMM29, MMAB, DUSP4, SHROOM4, VAMP2, TOM1, TBC1D14, NAGPA, THTPA, MFGE8, UBXN6, PCDHGB1,
MRPS18A, CARD19, MRPL42, ITPRIPL2, MCAM, PLXNC1, RNH1, PRKX, ZNF408, GPR180, SPATA2, GRN, BDH2, SOX10, CXCL8, NUP62, C19orf12, FAHD2A, ALKBH6, SLC25A30, ZKSCAN4, ZNF76, PAX3, ATP6AP1, STAM,
APOC2, PHF11, LAMTOR2, ACO2, LOXL4, PTRH2, TRAK2, RENBP, ZSCAN25, CYGB, HIBADH, CAMK2B, EVA1B, PSMG3, ZNF446, RBCK1, NEIL2, BCL2L13, ABHD5, PDE3B, LRFN1, MRPS34, BORCS6, FAM222B, TCEAL8,
LGALSL, CSPG4, PFN2, GCSAML, RNF157, ITIH1, AP5S1, MTPN, CMTM5, TRIAP1, ROS1, FAM219A, MRPS6, KLHL9, FKBP11, ACTMAP, ABCA5, FRMD4A, EML5, VTI1B, ZKSCAN1, FIG4, OXSR1, TCEAL9, CGGBP1,
HGS, C2orf76, NDUFS5, CFP, MTG2, MRPL47, LAMP2, SOX6, IAH1, MKRN1, FCRLA, PLBD2, VASH1, PCDHB14, RILPL1, DBNDD1, REEP6, MELTF, LTBP3, COMMD5, COXFA4, APOD, GPX1, NDUFAF3, ZNF513,
HYCC1, TSLIG3C, GNPTG, PPIL1, MSRB2, CCDC50, TBC1D7, TIMM13, HOXD8, ETV5, FBXO44, NDUFB6, CDK2, PACC1, SYNPO2L, ZNF3, SELL, ADGRG1, SLC67A1, C1S, ZNF623, CHL1, AMOT, PYURF, MRPL58,
GSTZ1, USP19, OSER1, HCCS, EFHB, MRPS17, C4orf33, TCEAL3, PGRMC2, WNK3, ZMAT3, XYLB, MZT2A, SIAE, ZNF394, FOXD3, MCOLN3, FOXD2, MLIP, SPRY4, NCSTN, AK3, CLEC3B, CYTL1, NDUFA8,
RLBP1, NCK2, TNFRSF19, LIPT2, CALU, DUSP22, CEP85L, TFE3, DPP7, NDUFB5, ZNF667, FUOM, ZSCAN20, NEU3, UBL3, ATP6V1E1, PLXNB3, NDUFS3, APBB1, HES1, SLC33A2, MAP2K6, FDX1, QTRT1, STK11IP,
ZNF433, KCTD15, POLM, TUSC2, COPZ2, NPC2, GCNT2, GAPDHS, DESI1, ZNF275, RNF31, C8orf82, PTTG1IP, ZNF777, HPS4, ABHD17B, ACAA1, WASL, FICD, CMC1, GNS, CYBB, TMEM263, THBS2, LPP,
NBL1, ZNF213, PRKD1, RABIF, PSAP, INPP5F, MAPK10, TMEM106B, MFSD1, IFI6, TANGO2, AK1, KNG1, INSIG2, SOX5, HINT3, BORCS8, GTF2A2, CLCN6, TRIM2, TNS2, TCF7L2, TRHDE, LRCH3, PCDHB16,
NDUFA3, B3GAT3, S100B, EPB41L3, ATP5MG, RNF167, CEP170B, MRPS18C, LAMA2, ATP6V0D1, CTBS, ERF, TULP4, SIRPA, GNG7, SELENOH, DNAJA3, MCOLN1, GSN, NAB2, MRPS25, CYP2U1, ISCA1, DNAJB2, CTSH,
ARHGEF11, SHH, GAS2, KAT2B, LRPAP1, CCN3, GUK1, PNPLA4, COL9A3, NDUFAF5, HEXB, RPTN, HDDC3, CARD16, CLN5, COX6A1, TTLL4, CD7, ACP5, TRAF3IP2, BMPR1A, NAGA, NENF, NHLRC3, GLI3,
ARHGEF40, PDE1A, LAMP1, SOX8, COL19A1, LSM6, SERPINF1, EGLN1, TTYH3, ANXA5, ZNF444, INHBA, CDK2AP1, SHISA4, MRPL50, ANKRD54, DMAC2L, NFE2, NDUFB11, APOO, FHIT, CYP27A1, ADAMTS5, APEH, MDM4,
MRPL55, ABHD10, GPNMB, LGALS3, MICALL2, CBX4, CEP41, RIMKLB, CSF2RA, CNBP, ATN1, HEXIM2, TMEM115, TSC22D1, NAXE, RETN, MFAP2, SH2B3, LAMTOR3, NDUFS6, ENO2, ZNF24, MFSD12, EDNRB, THEM4,
LATS2, COA3, NUBPL, TCEAL4, CNTN1, UBQLN2, SMIM12, RNF114, GNPTAB, TSC22D4, MLANA, GSTP1, C7, AGK, FITM2, SPIN3, TCTN1, CRELD2, CNP, XYLT1, CPNE5, DMTF1, CD320, ZNF260, CDPF1,
LAMTOR5, RNF19A, RAB5B, FOSB, MRPL27, CPQ, RNF7, MICOS10, NOL4, DNAJC5, MRPS18B, UBE2A, TOLLIP, MTSS2, SPRED1, PLP1, TGDS, STX8, IL1R2, LMO2, PGAP6, RAD23B, NDUFS8, UNC13C, ACP3,
OBSCN, EMC9, PIP4P1, FABP7, RAP2B, ATRN, AGA, CST4, ZFAND2B, PPTC7, ATP1B3, TFAP2A, SELENOW, CTSF, WDFY1, TMEM9, NAGLU, TUBB4A, SLC36A1, PCDH7, DCT, SALL1

Gene list: COLO829 SKIN TenPx35
